# Pyoderma Gangrenosum

Organism: Homo sapiens
Source: Enrichr library GeDiPNet 2023
Set type: genes associated with a disease
Resource: http://gedipnet.bicnirrh.res.in/

Genes (9):
- ELANE (elastase, neutrophil expressed)
- GFI1 (growth factor independent 1 transcriptional repressor)
- MEFV (MEFV innate immunity regulator, pyrin)
- NLRP3 (NLR family pyrin domain containing 3)
- NOD2 (nucleotide binding oligomerization domain containing 2)
- PSTPIP1 (proline-serine-threonine phosphatase interacting protein 1)
- SRP54 (signal recognition particle 54)
- SYN3 (synapsin III)
- TCIRG1 (T cell immune regulator 1, ATPase H+ transporting V0 subunit a3)
